Disease: Brunner syndrome
Species: Drosophila melanogaster
Database: Alliance of Genome Resources disease annotations
Description: An amino acid metabolic disorder characterized by recessive X-linked inheritance, impaired monoamine metabolism, impulsive aggressiveness and mild mental retardation that has material basis in mutation in the MAOA gene on chromosome Xp11.
Identifier: DOID:0060693
Synonyms: BRNRS; MAOA-RELATED CONDITION; monoamine oxidase A deficiency
Parent terms: is a X-linked recessive disease; is a intellectual disability; is a impulse control disorder; is a syndrome; is a amino acid metabolic disorder
Evidence codes: IEA electronic annotation

Associated genes (1):
- shps (sheepish): implicated via orthology, IEA based on MAOA (Hsa), Maoa (Mmu)
